Anolis carolinensis: curated Gene Ontology annotations
Source: UniProt-GOA
Evidence codes: IDA direct assay; IPI physical interaction; ISS sequence or structural similarity

CDP-diacylglycerol biosynthetic process (biological process, GO:0016024)
- CDS1 (Phosphatidate cytidylyltransferase): involved in, ISS

G protein-coupled acetylcholine receptor signaling pathway (biological process, GO:0007213)
- LOC100565556 (Guanine nucleotide-binding protein subunit alpha): involved in, ISS (occurs in pinealocyte)

G protein-coupled opsin signaling pathway (biological process, GO:0016056)
- RHO (Rhodopsin): involved in, ISS

Golgi organization (biological process, GO:0007030)
- ARL1 (ADP-ribosylation factor-like protein 1): involved in, ISS

absorption of visible light (biological process, GO:0016038)
- P41592 (Red-sensitive opsin): involved in, ISS
- P51471 (Blue-sensitive opsin): involved in, ISS
- RHO: involved in, ISS
- rh2 (Rhodopsin): involved in, ISS

actin filament bundle assembly (biological process, GO:0051017)
- MYO1B (Unconventional myosin-Ib): involved in, ISS

actin filament-based movement (biological process, GO:0030048)
- MYO1B: involved in, ISS

activin receptor signaling pathway (biological process, GO:0032924)
- tgfbr1 (Serine/threonine-protein kinase receptor): involved in, ISS

bone development (biological process, GO:0060348)
- SULF1 (Extracellular sulfatase): involved in, ISS

cardiac epithelial to mesenchymal transition (biological process, GO:0060317)
- tgfbr1: involved in, ISS

cartilage condensation (biological process, GO:0001502)
- SULF1: involved in, ISS

cartilage development (biological process, GO:0051216)
- SULF1: involved in, ISS

cell adhesion (biological process, GO:0007155)
- SULF1: involved in, ISS

cell fate commitment (biological process, GO:0045165)
- GAS1 (GDNF/GAS1 domain-containing protein): involved in, ISS

cell-cell junction organization (biological process, GO:0045216)
- TGFB3 (Transforming growth factor beta): involved in, ISS

cellular response to UV-B (biological process, GO:0071493)
- CRIP1 (LIM zinc-binding domain-containing protein): involved in, ISS

cellular response to antibiotic (biological process, GO:0071236)
- CRIP1: involved in, ISS

chondrocyte development (biological process, GO:0002063)
- BMPR1B (Serine/threonine-protein kinase receptor): involved in, ISS
- SULF1: involved in, ISS

detection of hypoxia (biological process, GO:0070483)
- TGFB3: involved in, ISS

developmental growth (biological process, GO:0048589)
- GAS1: involved in, ISS

embryonic skeletal system development (biological process, GO:0048706)
- SULF1: involved in, ISS

endochondral bone morphogenesis (biological process, GO:0060350)
- BMPR1B: involved in, ISS

endothelial cell activation (biological process, GO:0042118)
- tgfbr1: involved in, ISS

entrainment of circadian clock (biological process, GO:0009649)
- LOC100565556: involved in, ISS (occurs in pinealocyte)

esophagus smooth muscle contraction (biological process, GO:0014846)
- SULF1: involved in, ISS

face morphogenesis (biological process, GO:0060325)
- TGFB3: involved in, ISS

glial cell-derived neurotrophic factor receptor signaling pathway (biological process, GO:0035860)
- SULF1: involved in, ISS

heart development (biological process, GO:0007507)
- tgfbr1: involved in, ISS

heparan sulfate proteoglycan metabolic process (biological process, GO:0030201)
- SULF1: involved in, ISS

innervation (biological process, GO:0060384)
- SULF1: involved in, ISS

intracellular signal transduction (biological process, GO:0035556)
- tgfbr1: involved in, ISS

intrinsic apoptotic signaling pathway in response to DNA damage (biological process, GO:0008630)
- CRIP1: involved in, ISS

kidney development (biological process, GO:0001822)
- SULF1: involved in, ISS

light absorption (biological process, GO:0016037)
- P41592: involved in, ISS
- P51471: involved in, ISS
- rh2: involved in, ISS

limb joint morphogenesis (biological process, GO:0036022)
- SULF1: involved in, ISS

mRNA stabilization (biological process, GO:0048255)
- VIP (Glucagon / GIP / secretin / VIP family domain-containing protein): involved in, ISS

mesenchymal cell differentiation (biological process, GO:0048762)
- tgfbr1: involved in, ISS

mesenchyme migration (biological process, GO:0090131)
- ACTG2 (Actin gamma 2, smooth muscle): involved in, ISS
- ACTC1 (Actin alpha cardiac muscle 1): involved in, ISS
- ACTA2 (Actin alpha 2, smooth muscle): involved in, ISS
- ACTA1 (ACTS protein): involved in, ISS

negative regulation of DNA-templated transcription (biological process, GO:0045892)
- CAPN3 (Calpain-3): involved in, ISS

negative regulation of angiogenesis (biological process, GO:0016525)
- SULF1: involved in, ISS

negative regulation of apoptotic process (biological process, GO:0043066)
- CAPN3: involved in, ISS

negative regulation of cell migration (biological process, GO:0030336)
- SULF1: involved in, ISS

negative regulation of cell population proliferation (biological process, GO:0008285)
- TGFB3: involved in, ISS

negative regulation of chondrocyte proliferation (biological process, GO:1902731)
- BMPR1B: involved in, ISS

negative regulation of endothelial cell proliferation (biological process, GO:0001937)
- SULF1: involved in, ISS

negative regulation of fibroblast growth factor receptor signaling pathway (biological process, GO:0040037)
- SULF1: involved in, ISS

negative regulation of macrophage cytokine production (biological process, GO:0010936)
- TGFB3: involved in, ISS

negative regulation of mitotic cell cycle (biological process, GO:0045930)
- GAS1: involved in, ISS

negative regulation of prostatic bud formation (biological process, GO:0060686)
- SULF1: involved in, ISS

negative regulation of protein processing (biological process, GO:0010955)
- GAS1: involved in, ISS

negative regulation of protein sumoylation (biological process, GO:0033234)
- CAPN3: involved in, ISS

phosphatidylinositol biosynthetic process (biological process, GO:0006661)
- CDS1: involved in, ISS

phototransduction, visible light (biological process, GO:0007603)
- LOC100565556: involved in, ISS (occurs in pinealocyte)

positive regulation of BMP signaling pathway (biological process, GO:0030513)
- SULF1: involved in, ISS

positive regulation of DNA-templated transcription (biological process, GO:0045893)
- CAPN3: involved in, ISS
- tgfbr1: involved in, ISS
- TGFB3: involved in, ISS

positive regulation of Wnt signaling pathway (biological process, GO:0030177)
- SULF1: involved in, ISS

positive regulation of cartilage development (biological process, GO:0061036)
- BMPR1B: involved in, ISS

positive regulation of cell population proliferation (biological process, GO:0008284)
- TGFB3: involved in, ISS

positive regulation of collagen biosynthetic process (biological process, GO:0032967)
- TGFB3: involved in, ISS

positive regulation of endothelial cell proliferation (biological process, GO:0001938)
- tgfbr1: involved in, ISS

positive regulation of epithelial to mesenchymal transition (biological process, GO:0010718)
- TGFB3: involved in, ISS

positive regulation of gene expression (biological process, GO:0010628)
- ACTG2: involved in, ISS (has input UniProtKB:E1C3A6)
- ACTC1: involved in, ISS (has input UniProtKB:E1C3A6)
- tgfbr1: involved in, ISS
- ACTA2: involved in, ISS (has input UniProtKB:E1C3A6)
- ACTA1: involved in, ISS (has input UniProtKB:E1C3A6)

positive regulation of proteolysis (biological process, GO:0045862)
- CAPN3: involved in, ISS

positive regulation of satellite cell activation involved in skeletal muscle regeneration (biological process, GO:0014718)
- CAPN3: involved in, ISS

positive regulation of smooth muscle cell proliferation (biological process, GO:0048661)
- SULF1: involved in, ISS

prolactin secretion (biological process, GO:0070459)
- VIP: involved in, ISS

protein dephosphorylation (biological process, GO:0006470)
- DUSP29 (Dual specificity phosphatase 29): involved in, ISS

protein homotrimerization (biological process, GO:0070207)
- P41592: involved in, ISS

protein localization to Golgi apparatus (biological process, GO:0034067)
- ARL1: involved in, ISS

protein sumoylation (biological process, GO:0016925)
- SUMO1 (Small ubiquitin-related modifier): involved in, ISS

protein-containing complex assembly (biological process, GO:0065003)
- CAPN3: involved in, ISS

proteoglycan biosynthetic process (biological process, GO:0030166)
- BMPR1B: involved in, ISS

proteolysis (biological process, GO:0006508)
- CAPN3: involved in, ISS

regulation of ER to Golgi vesicle-mediated transport (biological process, GO:0060628)
- GAS1: involved in, ISS

regulation of apoptotic process (biological process, GO:0042981)
- GAS1: involved in, ISS

regulation of canonical NF-kappaB signal transduction (biological process, GO:0043122)
- CAPN3: involved in, ISS

regulation of epithelial to mesenchymal transition (biological process, GO:0010717)
- tgfbr1: involved in, ISS

regulation of gene expression (biological process, GO:0010468)
- tgfbr1: involved in, ISS

regulation of smoothened signaling pathway (biological process, GO:0008589)
- GAS1: involved in, ISS

response to antibiotic (biological process, GO:0046677)
- HSP90AA1 (Histidine kinase/HSP90-like ATPase domain-containing protein): involved in, ISS

response to cold (biological process, GO:0009409)
- HSPA2 (Heat shock protein family A (Hsp70) member 2): involved in, ISS
- HSP90AA1: involved in, ISS

response to growth hormone (biological process, GO:0060416)
- AKT1 (RAC-alpha serine/threonine-protein kinase): involved in, ISS

response to heat (biological process, GO:0009408)
- HSPA2: involved in, ISS
- HSP90AA1: involved in, ISS

response to hypoxia (biological process, GO:0001666)
- TGFB3: involved in, ISS

response to insulin-like growth factor stimulus (biological process, GO:1990418)
- AKT1: involved in, ISS

response to light stimulus (biological process, GO:0009416)
- GNAT1 (G protein subunit alpha transducin 1): involved in, ISS (part of pinealocyte; part of pineal body)

response to muscle activity (biological process, GO:0014850)
- CAPN3: involved in, ISS

response to progesterone (biological process, GO:0032570)
- TGFB3: involved in, ISS

response to zinc ion (biological process, GO:0010043)
- CRIP1: involved in, ISS

retrograde transport, endosome to Golgi (biological process, GO:0042147)
- ARL1: involved in, ISS

salivary gland morphogenesis (biological process, GO:0007435)
- TGFB3: involved in, ISS

sarcomere organization (biological process, GO:0045214)
- CAPN3: involved in, ISS
- ACTN1 (Actinin alpha 1): involved in, ISS (occurs in skeletal muscle myoblast)

self proteolysis (biological process, GO:0097264)
- CAPN3: involved in, ISS

skeletal muscle fiber development (biological process, GO:0048741)
- ACTN1: involved in, ISS (occurs in skeletal muscle myoblast)

skeletal muscle satellite cell migration (biological process, GO:1902766)
- RHOA (Ras homolog family member A): involved in, ISS

sodium ion transmembrane transport (biological process, GO:0035725)
- SCNN1A (Epithelial sodium channel subunit alpha): involved in, ISS

toxin metabolic process (biological process, GO:0009404)
- ARL1: involved in, ISS

transducin-mediated opsin signaling pathway (biological process, GO:0141190)
- RHO: involved in, ISS

transforming growth factor beta receptor signaling pathway (biological process, GO:0007179)
- tgfbr1: involved in, ISS
- TGFB3: involved in, ISS

vascular endothelial growth factor receptor signaling pathway (biological process, GO:0048010)
- SULF1: involved in, ISS

wound healing, spreading of cells (biological process, GO:0044319)
- RHOA: involved in, ISS

Golgi apparatus (cellular component, GO:0005794)
- P41592: colocalizes with, ISS (part of retinal cone cell)
- ARL1: located in, ISS

T-tubule (cellular component, GO:0030315)
- CAPN3: located in, ISS

Z disc (cellular component, GO:0030018)
- VCL (Vinculin): located in, ISS (part of skeletal muscle myoblast)
- CAPN3: located in, ISS

actin cytoskeleton (cellular component, GO:0015629)
- VCL: located in, ISS

apical plasma membrane (cellular component, GO:0016324)
- SCNN1A: is active in, ISS; located in, ISS

axon (cellular component, GO:0030424)
- LOC100562246 (Neuronal acetylcholine receptor subunit alpha-7): located in, ISS (part of midbrain; part of diencephalic nucleus; part of neuropil)

bicellular tight junction (cellular component, GO:0005923)
- ACTN1: located in, ISS

brush border (cellular component, GO:0005903)
- VCL: located in, ISS
- MYO1B: located in, ISS

cell body (cellular component, GO:0044297)
- P41592: located in, ISS (part of retinal cell)
- ACTG2: located in, ISS (part of mesenchymal stem cell)
- ACTC1: located in, ISS (part of mesenchymal stem cell)
- ACTA2: located in, ISS (part of mesenchymal stem cell)
- ACTA1: located in, ISS (part of mesenchymal stem cell)

cell leading edge (cellular component, GO:0031252)
- ACTN1: located in, ISS

cell periphery (cellular component, GO:0071944)
- MYO1B: located in, ISS

cell surface (cellular component, GO:0009986)
- SULF1: located in, ISS

cytoplasm (cellular component, GO:0005737)
- LOC100562246: located in, ISS (part of midbrain; part of diencephalic nucleus; part of neuropil)
- CRH (Corticotropin-releasing factor domain-containing protein): located in, IDA (part of pancreas; part of parenchyma) PMID:6340106
- SCNN1A: located in, ISS
- ACTG2: located in, ISS (part of mesenchymal stem cell)
- CAPN3: located in, ISS
- DUSP29: located in, ISS
- ACTC1: located in, ISS (part of mesenchymal stem cell)
- EIF2S1 (Eukaryotic translation initiation factor 2 subunit 1): located in, ISS
- MYO1B: located in, ISS
- ARL1: located in, ISS
- ACTA2: located in, ISS (part of mesenchymal stem cell)
- ACTA1: located in, ISS (part of mesenchymal stem cell)
- CRIP1: located in, ISS
- HSP90AA1: located in, ISS

cytosol (cellular component, GO:0005829)
- CAPN3: located in, ISS
- cry1 (Cryptochrome-1): located in, ISS (part of retinal cone cell)

dendrite (cellular component, GO:0030425)
- LOC100562246: located in, ISS (part of midbrain; part of diencephalic nucleus; part of neuropil)

dense body (cellular component, GO:0097433)
- ACTN1: located in, ISS

endoplasmic reticulum (cellular component, GO:0005783)
- CDS1: located in, ISS
- SULF1: located in, ISS

endoplasmic reticulum membrane (cellular component, GO:0005789)
- CDS1: located in, ISS

extracellular matrix (cellular component, GO:0031012)
- TGFB3: located in, ISS

extracellular region (cellular component, GO:0005576)
- CKB (creatine kinase): located in, ISS
- SULF1: located in, ISS

filopodium (cellular component, GO:0030175)
- ACTG2: located in, ISS (part of mesenchymal stem cell)
- ACTC1: located in, ISS (part of mesenchymal stem cell)
- MYO1B: located in, ISS
- ACTA2: located in, ISS (part of mesenchymal stem cell)
- ACTA1: located in, ISS (part of mesenchymal stem cell)

focal adhesion (cellular component, GO:0005925)
- VCL: located in, ISS
- ACTN1: located in, ISS

inner dense plaque of desmosome (cellular component, GO:0090637)
- VCL: located in, ISS
- ACTN1: located in, ISS

lamellipodium (cellular component, GO:0030027)
- ACTG2: located in, ISS (part of mesenchymal stem cell)
- ACTC1: located in, ISS (part of mesenchymal stem cell)
- ACTN1: located in, ISS
- ACTA2: located in, ISS (part of mesenchymal stem cell)
- ACTA1: located in, ISS (part of mesenchymal stem cell)

lateral plasma membrane (cellular component, GO:0016328)
- ACTN1: located in, ISS

membrane (cellular component, GO:0016020)
- GNAT1: located in, ISS (part of pinealocyte; part of pineal body)
- RHO: located in, ISS
- LOC100565556: located in, ISS (part of retina; part of pineal body)
- tgfbr1: located in, ISS
- RPE65 (Retinoid isomerohydrolase): located in, ISS

membrane raft (cellular component, GO:0045121)
- SULF1: located in, ISS

muscle tendon junction (cellular component, GO:0005927)
- VCL: located in, ISS (part of latissimus dorsi muscle; part of muscle cell)

myofibril (cellular component, GO:0030016)
- CAPN3: located in, ISS

myosin filament (cellular component, GO:0032982)
- ACTG2: located in, ISS

neuromuscular junction (cellular component, GO:0031594)
- VCL: located in, ISS (part of latissimus dorsi muscle; part of muscle cell)

nucleus (cellular component, GO:0005634)
- ACTR6 (Actin-related protein 6): located in, ISS
- NRF1 (Nuclear respiratory factor 1 NLS/DNA-binding dimerisation domain-containing protein): located in, ISS
- CAPN3: located in, ISS
- DUSP29: located in, ISS
- PROX1 (Prospero domain-containing protein): located in, ISS
- ESR1 (Estrogen receptor): located in, ISS
- HSP90AA1: located in, ISS

outer dense plaque of desmosome (cellular component, GO:0090636)
- VCL: located in, ISS; located in, ISS (part of latissimus dorsi muscle; part of muscle cell; adjacent to sarcolemma)
- ACTN1: located in, ISS

perikaryon (cellular component, GO:0043204)
- LOC100562246: located in, ISS (part of midbrain; part of diencephalic nucleus; part of neuropil)

photoreceptor disc membrane (cellular component, GO:0097381)
- RHO: located in, ISS
- cry1: located in, ISS (part of retinal cone cell)

photoreceptor inner segment membrane (cellular component, GO:0060342)
- P41592: located in, ISS (part of retinal cone cell)

photoreceptor outer segment (cellular component, GO:0001750)
- P41592: located in, ISS (part of retinal cone cell)
- LOC100565556: located in, ISS (part of retina)

photoreceptor outer segment membrane (cellular component, GO:0042622)
- cry1: located in, ISS (part of retinal cone cell)

plasma membrane (cellular component, GO:0005886)
- VCL: located in, ISS
- RHO: located in, ISS
- PRKCA (Protein kinase C): located in, ISS
- CAPN3: located in, ISS
- MYO1B: located in, ISS
- GAS1: located in, ISS

protein-containing complex (cellular component, GO:0032991)
- CAPN3: part of, ISS

sarcolemma (cellular component, GO:0042383)
- VCL: located in, ISS (part of skeletal muscle myoblast)
- ACTN1: located in, ISS

skeletal muscle myofibril (cellular component, GO:0098723)
- VCL: located in, ISS (part of skeletal muscle myoblast); located in, ISS (part of latissimus dorsi muscle; part of muscle cell)

smooth muscle dense body (cellular component, GO:0030486)
- ACTN1: located in, ISS

stress fiber (cellular component, GO:0001725)
- VCL: located in, ISS
- ACTN1: located in, ISS

terminal web (cellular component, GO:1990357)
- VCL: located in, ISS
- ACTN1: located in, ISS

trans-Golgi network (cellular component, GO:0005802)
- ARL1: located in, ISS

vesicle (cellular component, GO:0031982)
- P41592: located in, ISS (part of retinal cone cell)

zonula adherens (cellular component, GO:0005915)
- VCL: located in, ISS
- ACTN1: located in, ISS

11-cis retinal binding (molecular function, GO:0005502)
- RHO: enables, ISS

ATP binding (molecular function, GO:0005524)
- MYO1B: enables, ISS

G protein-coupled photoreceptor activity (molecular function, GO:0008020)
- RHO: enables, ISS

GTP binding (molecular function, GO:0005525)
- ARL1: enables, ISS

GTPase activity (molecular function, GO:0003924)
- ARL1: enables, ISS

N-acetylglucosamine-6-sulfatase activity (molecular function, GO:0008449)
- SULF1: enables, ISS

RNA polymerase II cis-regulatory region sequence-specific DNA binding (molecular function, GO:0000978)
- NRF1: enables, ISS

all-trans-retinyl-ester hydrolase, 11-cis retinol forming activity (molecular function, GO:0052885)
- RPE65: enables, ISS

alpha-actinin binding (molecular function, GO:0051393)
- VCL: enables, ISS
- ACTN1: enables, ISS

arylsulfatase activity (molecular function, GO:0004065)
- SULF1: enables, ISS

calcium ion binding (molecular function, GO:0005509)
- TNNC1 (Calglandulin): enables, ISS
- CAPN3: enables, ISS

cardiolipin binding (molecular function, GO:1901612)
- RPE65: enables, ISS

catalytic activity (molecular function, GO:0003824)
- CAPN3: enables, ISS

chloride ion binding (molecular function, GO:0031404)
- P41592: enables, ISS

creatine kinase activity (molecular function, GO:0004111)
- CKB: enables, ISS

cysteine-type peptidase activity (molecular function, GO:0008234)
- CAPN3: enables, ISS

enzyme activator activity (molecular function, GO:0008047)
- ARL1: enables, ISS

identical protein binding (molecular function, GO:0042802)
- TGFB3: enables, ISS
- TK1 (Thymidine kinase): enables, IPI with UniProtKB:C3VAL3 PMID:23351158

microfilament motor activity (molecular function, GO:0000146)
- MYO1B: enables, ISS

molecular adaptor activity (molecular function, GO:0060090)
- CAPN3: enables, ISS

muscle alpha-actinin binding (molecular function, GO:0051371)
- VCL: enables, ISS

peptidase activity (molecular function, GO:0008233)
- CAPN3: enables, ISS

peptide binding (molecular function, GO:0042277)
- CRIP1: enables, ISS

phosphatidate cytidylyltransferase activity (molecular function, GO:0004605)
- CDS1: enables, ISS

phosphatidylcholine binding (molecular function, GO:0031210)
- RPE65: enables, ISS

phosphatidylinositol-3,4,5-trisphosphate binding (molecular function, GO:0005547)
- MYO1B: enables, ISS

phosphatidylinositol-4,5-bisphosphate binding (molecular function, GO:0005546)
- MYO1B: enables, ISS

phosphatidylserine binding (molecular function, GO:0001786)
- RPE65: enables, ISS

phospholipase D activator activity (molecular function, GO:1990583)
- ARL1: enables, ISS

protein homodimerization activity (molecular function, GO:0042803)
- P41592: enables, ISS
- NRF1: enables, ISS
- VCL: enables, ISS
- ACTN1: enables, ISS

protein serine/threonine phosphatase activity (molecular function, GO:0004722)
- DUSP29: enables, ISS

protein tyrosine phosphatase activity (molecular function, GO:0004725)
- DUSP29: enables, ISS

protein tyrosine/serine/threonine phosphatase activity (molecular function, GO:0008138)
- DUSP29: enables, ISS

scaffold protein binding (molecular function, GO:0097110)
- VCL: enables, ISS

sodium channel activity (molecular function, GO:0005272)
- SCNN1A: contributes to, ISS

sodium ion binding (molecular function, GO:0031402)
- CAPN3: enables, ISS

sodium ion transmembrane transporter activity (molecular function, GO:0015081)
- SCNN1A: contributes to, ISS

structural constituent of muscle (molecular function, GO:0008307)
- CAPN3: enables, ISS

titin binding (molecular function, GO:0031432)
- CAPN3: enables, ISS

transcription corepressor activity (molecular function, GO:0003714)
- HDAC3 (Histone deacetylase 3): enables, ISS

transforming growth factor beta binding (molecular function, GO:0050431)
- tgfbr1: enables, ISS
- TGFB3: enables, ISS

transforming growth factor beta receptor activity, type I (molecular function, GO:0005025)
- tgfbr1: enables, ISS

type I transforming growth factor beta receptor binding (molecular function, GO:0034713)
- TGFB3: enables, ISS

type II transforming growth factor beta receptor binding (molecular function, GO:0005114)
- TGFB3: enables, ISS

type III transforming growth factor beta receptor binding (molecular function, GO:0034714)
- TGFB3: enables, ISS

vinculin binding (molecular function, GO:0017166)
- VCL: enables, ISS
- ACTN1: enables, ISS

zinc ion binding (molecular function, GO:0008270)
- CRIP1: enables, ISS
